Organism: Homo sapiens
Source: Human Phenotype Ontology gene annotations

Genes with this phenotype in their diseases (4):
- CHAT (choline O-acetyltransferase): congenital myasthenic syndrome 6 (OMIM:254210, 2/2)
- CHRNA1 (cholinergic receptor nicotinic alpha 1 subunit): myasthenic syndrome, congenital, 1B, fast-channel (OMIM:608930)
- CHRND (cholinergic receptor nicotinic delta subunit): congenital myasthenic syndrome 3A (OMIM:616321, 1/1)
- CHRNE (cholinergic receptor nicotinic epsilon subunit): congenital myasthenic syndrome 4A (OMIM:605809)

Phenotype: Decreased miniature endplate potentials
An abnormal reduction in the amplitude of the miniature endplate potentials, i.e. the postsynaptic response to transmitter released from an individual vesicle at the neuromuscular junction.
Identifier: HP:0003402
Synonyms: Decreased MEPP; Small miniature endplate currents; Small miniature endplate potentials
Parent terms: is a Abnormal synaptic transmission at the neuromuscular junction
